Gene set: Exc L5-6 Themis Smyd1 (L6 It Car3) (id:227)
Species: Homo sapiens
Database: Enrichr library HuBMAP ASCT plus B augmented w RNAseq Coexpression
Set type: marker genes of a cell type
Resource: https://hubmapconsortium.github.io/ccf-asct-reporter/

Genes (98):
CDKL5, TTC39B, XAF1, NCOA1, KCNB1, ZEB2, SLC8A1, ANKRD44, NHSL2, TRANK1, PIK3R1, PLXNC1, KCNA3, BRD10, RIC3, ARMCX4, SNRPN, DOCK10, P2RX7, B3GALT2, LRRN3, CELF2, ARHGEF6, HERC1, SLA,
CYLD, ZNF493, NTRK3, SYNE1, UNC80, FNDC9, ZNF347, ZNF135, TMOD2, TNRC6B, SYT11, PLEKHM3, ATM, ARHGEF9, KCNA2, ZBTB20, ZMAT1, AFF3, ZNF471, WDR7, CNKSR2, GPRASP1, ZNF626, B3GAT1, RORA,
ATP9B, ZNF264, HACD4, ZNF141, MAGI2, SATB1, ZNF506, ZFP28, BLTP1, ERMN, HRH2, NEGR1, FRY, ADCY2, C4orf50, ZNF333, TSPOAP1, PIK3C3, ZNF439, IPCEF1, AK5, PCNX1, ZNF671, AAK1, ZNF844,
RABGAP1L, PRKCB, PPP2R2B, ATP10A, ZNF470, ST8SIA1, MAN1C1, VPS13C, QTMAN, CREBRF, DOK6, AKT3, RASSF2, FGL2, ZNF814, GPR155, RNF175, ZNF154, TRPC5, TRIM22, GNG2, XYLT1, GAS7
